poly-ADP-D-ribose binding
Sus scrofa, Gene Ontology annotations

Binding to polymeric ADP-D-ribose, a polymer that is composed of poly-ADP-D-ribose units linked through 1,2-glycosidic bonds at the ribose ring.

Identifier: GO:0072572
Synonyms: pADPr binding
Parent terms: is a carbohydrate derivative binding
Aspect: molecular function
Evidence codes: IBA biological aspect of ancestor; IEA electronic annotation

Genes annotated directly (1):
- HPF1 (histone PARylation factor 1): enables, IBA

Genes annotated directly: enables, IEA (4):
- APLF (aprataxin and PNKP like factor)
- RNF146 (ring finger protein 146)
- PARP2 (poly(ADP-ribose) polymerase 2)
- XRCC1 (X-ray repair cross complementing 1)
